# hsa-miR-4716-3p

Organism: Homo sapiens
Source: Harmonizome dataset TargetScan Predicted Conserved microRNA Targets
Set type: microRNA
Association: target gene-microRNA associations predicted using conserved miRNA seed sequences
Measurement: association by computational motif search

Genes (52):
- HOXB3 (homeobox B3)
- RPP38-DT (RPP38 divergent transcript)
- SLC12A6 (solute carrier family 12 member 6)
- NUP50 (nucleoporin 50)
- IL11 (interleukin 11)
- ATXN1 (ataxin 1)
- TNFRSF9 (TNF receptor superfamily member 9)
- LPGAT1 (lysophosphatidylglycerol acyltransferase 1)
- PFN1 (profilin 1)
- SYNGAP1 (synaptic Ras GTPase activating protein 1)
- CLTC (clathrin heavy chain)
- GMEB2 (glucocorticoid modulatory element binding protein 2)
- ARIH2 (ariadne RBR E3 ubiquitin protein ligase 2)
- RNF214 (ring finger protein 214)
- CHODL (chondrolectin)
- HIC2 (HIC ZBTB transcriptional repressor 2)
- BSN (bassoon presynaptic cytomatrix protein)
- SZRD1 (SUZ RNA binding domain containing 1)
- CBX5 (chromobox 5)
- SCAMP5 (secretory carrier membrane protein 5)
- HDLBP (high density lipoprotein binding protein)
- TCEANC2 (transcription elongation factor A N-terminal and central domain containing 2)
- RTL3 (retrotransposon Gag like 3)
- ANTXR2 (ANTXR cell adhesion molecule 2)
- C2CD2L (C2CD2 like)
- KAT7 (lysine acetyltransferase 7)
- ITGA3 (integrin subunit alpha 3)
- STUB1 (STIP1 homology and U-box containing protein 1)
- HAPLN4 (hyaluronan and proteoglycan link protein 4)
- GET3 (guided entry of tail-anchored proteins factor 3, ATPase)
- EFNB1 (ephrin B1)
- SETD1A (SET domain containing 1A, histone lysine methyltransferase)
- NCAN (neurocan)
- CPLX2 (complexin 2)
- SLC11A1 (solute carrier family 11 member 1)
- ASIC4 (acid sensing ion channel subunit family member 4)
- NOS1 (nitric oxide synthase 1)
- GK5 (glycerol kinase 5)
- OSM (oncostatin M)
- CYB561D1 (cytochrome b561 family member D1)
- IGDCC4 (immunoglobulin superfamily DCC subclass member 4)
- CNIH2 (cornichon family AMPA receptor auxiliary protein 2)
- ELN (elastin)
- MARK2 (microtubule affinity regulating kinase 2)
- VPS37D (VPS37D subunit of ESCRT-I)
- SPOCK2 (SPARC (osteonectin), cwcv and kazal like domains proteoglycan 2)
- SRRM4 (serine/arginine repetitive matrix 4)
- LHFPL4 (LHFPL tetraspan subfamily member 4)
- THSD7A (thrombospondin type 1 domain containing 7A)
- TMCC3 (transmembrane and coiled-coil domain family 3)
- FOXP4 (forkhead box P4)
- MEX3A (mex-3 RNA binding family member A)

Link: http://www.targetscan.org/cgi-bin/targetscan/vert_70/targetscan.cgi?mirg=hsa-miR-4716-3p
